# Human papillomavirus type XS2 E1 (gene: E1)

Organism: Homo sapiens
Source: Enrichr library Virus-Host PPI P-HIPSTer 2020
Set type: human proteins that interact, or are predicted to interact, with a virus or viral protein
Resource: http://phipster.org/

Genes (18):
BRCA1, YWHAQ, ESR1, YWHAG, GRB2, ATM, YWHAZ, SFN, TERF2, YWHAB, YWHAH, NPM1, ELAVL1, TERF1, TK1, ITGA4, STAT1, YWHAE
